Organism: Homo sapiens
Source: Gene Ontology annotations
Aspect: molecular function
Evidence codes: IBA biological aspect of ancestor; IDA direct assay; IEA electronic annotation; IMP mutant phenotype

Genes annotated directly (4):
- SLC38A3 (solute carrier family 38 member 3): enables, IDA PMID:10823827; IBA; IEA
- SLC38A5 (solute carrier family 38 member 5): enables, IMP PMID:11243884
- SLC38A7 (solute carrier family 38 member 7): enables, IBA
- SLC38A9 (solute carrier family 38 member 9): enables, IDA PMID:25561175

Further genes annotated to more specific terms (4):
SLC38A2, SLC38A1, SLC6A15, SLC38A4

GO term: L-asparagine transmembrane transporter activity
Enables the transfer of L-asparagine from one side of a membrane to the other. L-asparagine is the L-enantiomer of alpha-aminosuccinamic acid.
Identifier: GO:0015182
Parent terms: is a neutral L-amino acid transmembrane transporter activity; is a L-amino acid transmembrane transporter activity
Child terms with annotated genes: L-asparagine, sodium:proton antiporter activity (1); L-asparagine:sodium symporter activity (5)
